# hypochondroplasia

Organism: Rattus norvegicus
Source: Rat Genome Database disease ontology annotations
Evidence codes: ISO sequence orthology; ISS sequence or structural similarity

An osteochondrodysplasia that has material basis in mutation in the FGFR3 gene which affects ossification of cartilage and results in short limb dwarfism.

Genes annotated directly (1):
- Fgfr3 (fibroblast growth factor receptor 3): ISO from CTD; ISO from OMIM; ISO from ClinVar PMID:10; 3 more

Identifier: DOID:0080041
Synonyms: HCH; hypochondrodysplasia
Parent terms: is a autosomal dominant disease; is a osteochondrodysplasia; is a Congenital Limb Deformities; is a Lordosis; is a Dwarfism
